# PMC3937043 F5

Organism: Homo sapiens
Source: Enrichr library PFOCR Pathways 2023
Set type: genes read from a pathway figure of a published paper
Resource: https://pfocr.wikipathways.org/

Genes (16):
- FOS (Fos proto-oncogene, AP-1 transcription factor subunit)
- BCL2A1D
- SERPINA1C
- SERPINA1E
- IL1B (interleukin 1 beta)
- EGR1 (early growth response 1)
- BCL2A1A
- CTSZ (cathepsin Z)
- SERPINA1D
- SERPINA1 (serpin family A member 1)
- SERPINA1B
- ZFP36 (ZFP36 zinc finger CCCH-type)
- SERPINA1A
- GADD45A (growth arrest and DNA damage inducible alpha)
- BCL2A1B
- BCL2A1 (BCL2 related protein A1)

Study: PMC3937043
